# ZNF77 (zinc finger protein 77)

Organism: Homo sapiens
Source: ChEA3 tissue library, adipose
Content: genes co-expressed with the factor in samples of this tissue

Co-expressed genes (300):
ZNF689, C2orf42, GRK4, RP11-889L3.1, RP11-468E2.2, TSSK6, RP11-134E15.2, RP11-608O8.2, RSU1P1, SNHG33, ABHD17AP4, SHLD2P2, GLRX3P2, CTC-329H14.1, TOX4P1, RP11-288G3.3, AC012512.1, RP5-837J1.1, ENPP7P9, BCS1L, RP11-490H24.5, KRT8P15, OTOGL, RBBP4P1, TMC1,
CATSPERH, UBE2HP1, CALM2P2, RP11-411B6.6, MOV10L1, MROH8, TCAP, SP6, NXF3, UBE2Q2P16, RAC1P2, ZNF324, ACTR5, DNAJB5P1, AC004980.7, CTSV, RP11-212P7.1, WFDC11, RAG1, DUSP28, ZNF653, ZNF551, SPATA31C1, FAM229B, ESYT3,
CTD-3092A11.1, ZNF14, EPHA1, COQ7, TMEM216, LSM5, KCTD6, NEU3, SRRD, MUTYH, TTC13, PDZK1IP1, BYSL, BSN, CGAS, NLRP12, ZNF202, FAM86B3P, DNAJB12, FAM220A, ZNF391, POLB, SLC35D4, MRPL3, SUPT16HP1,
RP11-69H7.2, ACTR8, MED23, ANKRD42, DDI2, FKBP9P1, INTS5, VPS37C, GCNT2, IP6K1, EARS2, RWDD2A, CST7, R3HCC1L, HEMGN, SLC9B2, FNTB, AKIP1, MRPL21, GPN2, UTP14A, BLOC1S5, HES4, TBC1D31, SNAPC2,
DNAAF10, DGCR5, ABHD11, FZD3, TBC1D20, SPDYE6, PHAF1, TMEM130, NDC80, PLA2G4E, RBMXL1, CPOX, UIMC1, ARSK, TRAPPC8, FLVCR1, TINF2, GLUD2, CLK3, TIMM10B, HSD3BP5, MANSC1, WDR35, ZNF28, PALM2AKAP2,
TTC4, DNM1P46, TAF11, COMMD1, L3MBTL3, GALNT11, CDKN2AIP, SMIM10L1, STAMBP, ZNF845, ARHGAP18, ZNF234, PAQR5, GRWD1, RINT1, FTH1P2, RP11-111M22.2, ZNF813, TXNDC16, GPATCH11, NPIPA7, NSUN4, UBASH3B, SLC49A4, SLC10A3,
TMC2, MLH1, IHO1, PARP11, ZNF646, THAP4, ZNF432, PHF6, RALGPS1, ITGA2B, AMIGO1, HOXB4, H2AC25, DIMT1, FTSJ1, CHD7, ZNF438, GUSBP1, MIGA2, LSM7, SYT2, EXOC2, VTI1A, SENP3, PITPNM1,
NAA35, ATOSB, NBAS, KMT5A, DNAJB6, ARHGAP11B, SLC10A5, OGFOD3, CAMSAP1, FAM199X, GTF2H5, C2orf68, PEX14, VRK2, SLC7A4, H1-2, ZDHHC16, TRPC1, ZNF226, CCN3, ATP7A, XPO5, HOXD8, PM20D2, SIRPB2,
MRPS27, TRADD, ZNF252P, DPP9, DOCK5, PIK3R4, ATL2, XYLT2, DTX1, HPGD, MNAT1, ZNF654, MAPK7, STXBP3, COG8, ING1, HSPA4L, ATP11B, RP11-226E21.4, MMGT1, FOCAD, ARPC5L, ZNF740, STARD5, IMP3,
MRPS2, PLCL2, LMTK2, TTPAL, LAT, UTP3, KCTD2, FGD6, RP11-371A22.1, MACO1, NEU1, APRT, TRAPPC2, CMAS, NEDD4L, HNRNPLL, PACSIN2, NBPF12, PRKAR2A, RFLNB, MRRF, USP20, DIPK2A, NT5C3A, RMND5B,
PSKH1, MRPS31P5, MITD1, UNK, DCTN4, DFFA, RNF41, TBC1D24, PLA2G12A, SCHIP1, PGAP6, LIMD1, THYN1, MGAT3, L3HYPDH, TLR3, MID1, ANKRD44, GATA2, BCKDK, VBP1, ZNF585A, HOXB6, ZNF248, CITED1,
H2BC26, ST8SIA1, NR1H3, HERC4, HOXA3, KLHL10, TXNDC12, DNAJC18, CNDP1, NHSL1, ZNF8, TMED4, CRYL1, ARSB, KNOP1, MPC2, CUL3, TERF1, SLITRK2, RTL9, FAM53B, SLC33A1, SOS2, SUDS3, ITIH1
